GO term: regulation of intracellular estrogen receptor signaling pathway
Species: Sus scrofa
Database: Gene Ontology annotations
Description: Any process that modulates the frequency, rate or extent of the activity of an intracellular estrogen receptor signaling pathway.
Identifier: GO:0033146
Synonyms: regulation of estrogen receptor signalling pathway
Parent terms: is a regulation of intracellular steroid hormone receptor signaling pathway
Regulates: regulates estrogen receptor signaling pathway
Child terms with annotated genes: negative regulation of intracellular estrogen receptor signaling pathway (9); positive regulation of intracellular estrogen receptor signaling pathway (3)
Aspect: biological process
Evidence codes: IEA electronic annotation

Genes annotated directly: involved in, IEA (5):
- UFSP2 (UFM1 specific peptidase 2)
- UFL1 (UFM1 specific ligase 1)
- DNAAF4 (dynein axonemal assembly factor 4)
- LATS1 (large tumor suppressor kinase 1)
- DDRGK1 (DDRGK domain containing 1)

Further genes annotated to more specific terms (12):
- VPS18 (VPS18 core subunit of CORVET and HOPS complexes)
- KANK2 (KN motif and ankyrin repeat domains 2)
- SRARP (steroid receptor associated and regulated protein)
- TP63 (tumor protein p63)
- FOXA1 (forkhead box A1)
- CDK12 (cyclin dependent kinase 12)
- PAGR1 (PAXIP1 associated glutamate rich protein 1)
- CNOT1 (CCR4-NOT transcription complex subunit 1)
- CNOT9 (CCR4-NOT transcription complex subunit 9)
- BRCA1 (BRCA1 DNA repair associated)
- ZNF366 (zinc finger protein 366)
- LBH (LBH regulator of Wnt signaling pathway)
